# pronephros development (GO:0048793)

Organism: Mus musculus
Source: miEAA, GO Annotations indirect mature

microRNAs (14):
- mmu-miR-129-5p
- mmu-miR-149-5p
- mmu-miR-155-5p
- mmu-miR-17-5p
- mmu-miR-1962
- mmu-miR-20a-5p
- mmu-miR-30e-5p
- mmu-miR-335-3p
- mmu-miR-344g-3p
- mmu-miR-3470a
- mmu-miR-485-5p
- mmu-miR-760-3p
- mmu-miR-802-5p
- mmu-miR-879-5p
